GO term: L-glutamine transport
Species: Xenopus laevis
Database: Gene Ontology annotations
Description: The directed movement of glutamine, 2-amino-4-carbamoylbutanoic acid, into, out of or within a cell, or between cells, by means of some agent such as a transporter or pore.
Identifier: GO:0006868
Parent terms: is a neutral amino acid transport; is a L-amino acid transport
Aspect: biological process
Evidence codes: ISS sequence or structural similarity

Genes annotated directly (1):
- slc38a7.L (solute carrier family 38 member 7 L homeolog): acts upstream of or within, ISS
